phosphoribosylanthranilate isomerase activity
Arabidopsis thaliana, Gene Ontology annotations

Catalysis of the reaction: N-(5-phospho-beta-D-ribosyl)anthranilate = 1-(2-carboxyphenylamino)-1-deoxy-D-ribulose 5-phosphate.

Identifier: GO:0004640
Parent terms: is a intramolecular oxidoreductase activity, interconverting aldoses and ketoses
Aspect: molecular function
Evidence codes: IBA biological aspect of ancestor; IEA electronic annotation; IMP mutant phenotype; ISS sequence or structural similarity

Genes annotated directly (3):
- PAI1 (phosphoribosylanthranilate isomerase 1): enables, IMP PMID:7773017; IEA; IBA
- PAI2 (phosphoribosylanthranilate isomerase 2): enables, IEA; IBA; ISS PMID:7773017
- PAI3 (phosphoribosylanthranilate isomerase 3): enables, IEA; IBA; ISS PMID:7773017
